Organism: Homo sapiens
Source: Enrichr library Rummagene signatures
Set type: gene sets mined from supplementary tables of open-access papers
Resource: https://rummagene.com/

Labelled down (332):
PSMC3IP, DHX30, CCDC78, SLC3A2, SUGP1, VPS33B, THAP3, TRMT2A, ADCK5, PRR7, HGS, SNRPA, LRRC14, LMNTD2, KIFC2, OSER1, MRPS25, CDK2AP2, CASKIN1, ZNF707, ZGPAT, DND1, LIG1, GRM4, PAGR1,
DBN1, RHPN1, MTG1, KAT2A, ZNF76, NOP2, RAB24, HM13, PIDD1, CAGE1, DUSP28, SRRT, KPTN, CEACAM19, CAMK2N2, UCKL1, ANKS3, SNX22, SURF6, TXNRD2, BLOC1S3, CEP131, ATRIP, CHTF18, UQCC1,
FBXW9, CYP2D7, LYPD1, TMED9, ACAP3, STK32C, RIBC2, GTPBP3, ACD, ATXN7L3, SH2B1, G6PC3, TP53I13, HES7, AAAS, SHISA4, HES6, FGB, TRAIP, GFER, EIF2B4, GPR143, TROAP, KRT10, NAT14,
POLG2, CDK5RAP3, ILKAP, CYSRT1, IFT20, LCN12, ZNF467, LRRC46, MSTO1, ZSWIM1, SETD6, DGCR6, CAMK2B, PRKCSH, VPS9D1, SLC6A8, KATNB1, CHTOP, WBP1, TMEM9, CYP2D6, GRIN1, ABHD16B, TMED3, PRPF40B,
INO80E, GARIN5A, E4F1, RPAIN, SGSM3, CDCA3, LMAN2, DALRD3, ZNF408, TARBP2, SNF8, SULT1A2, RBCK1, CDC37, NELFA, ZNF428, CTTN, AKAP8L, GPC2, ZNF513, VPS16, FBXL6, LRRC45, CACNB3, QPCTL,
NKIRAS2, GADD45G, RAB26, SIRT7, KLHL17, TSR2, GGA1, EMC10, NECAB3, DNASE1, PRR14, ARTN, ZNF444, ARHGDIG, PICK1, SYT5, PRPF31, STK25, SGSH, DIRAS1, IP6K2, ZSWIM3, SWSAP1, ARMC5, RNASEH2C,
HRAS, TYSND1, ZNF48, CCDC24, STARD3, NAT9, B3GNT4, PWWP2B, SYNE4, KCTD13, MBD3, SPATA20, RELL2, TBC1D7, DTNB, AFMID, CD2BP2, TELO2, NT5M, RECQL5, CCDC12, DPF1, LYPD6B, ARHGEF39, UNC119,
PEMT, BRICD5, COQ4, TRIM27, RHBDL1, SLC75A1, PRKRIP1, ATAD3A, SDR39U1, EWSR1, ZNF341, RAD51C, UCN, PIF1, CCDC137, ALKBH6, SPNS1, MCRS1, COPS7B, ZFYVE19, E2F1, GTPBP2, EXOSC1, GRK6, ACTL10,
KLHDC9, CRYBA2, STRN4, SULT1A4, ATF4, MKS1, SMUG1, RABEP2, GTF2H4, DRG2, P4HTM, SENP3, ZNF668, LTBR, TRMU, CAPN10, DLL3, TMEM132A, OGFOD2, UBALD1, SCAF1, METTL6, RNFT2, ATAD3C, ENO3,
SULT1A3, YJU2B, MESP1, SULT1A1, SLC25A35, XYLT2, P3H4, RAB3A, DUSP9, SCRIB, MAZ, METTL22, SAMD10, EME1, PHKG2, TMEM175, IGSF8, GPS2, RUNDC3A, TRMT1, EDC4, METTL17, ZFYVE27, CADM4, GTF3C5,
TBCD, PLAC1, ARFGAP1, RHBDD3, MLF2, RFXANK, RASSF7, SPDEF, FKBPL, ANAPC2, SLC4A5, MAP3K10, LRRC61, SLC35H1, DGCR6L, HDDC3, NME4, TRIB3, FBXO43, FLYWCH2, ARL6IP4, MAP6D1, PSRC1, PPIE, ZNF777,
VGF, ATP6V1C2, TRABD, BAP1, ANKRD54, RCCD1, NAIF1, IRF3, PFDN4, ATPAF2, RNF25, IZUMO4, ANKRD13D, B4GALNT4, PCED1A, BGLAP, RABL6, LAS1L, CHCHD6, IDH3B, FSCN2, QTRT1, HMGB3, FOXH1, ATG4D,
PPME1, DUSP12, DPH7, WRAP53, SCRN2, ATAD3B, COG4, PRDM12, SRPK3, RHOT2, U2AF1L4, DXO, GPT2, ZNF579, RAD9A, CPLX1, NPEPL1, MPST, TICRR, MED24, BRD9, PPFIA3, TMEM138, SPAG7, GCAT,
ASIC1, NOP56, GLYCTK, TERT, GMPPA, CNPY2, CTXN1

Gene set: PMC8021191-pone.0249558.s006.xlsx-Gene sets-INHA DOWN TGFBR3 DOWN
Study: PMC8021191
